Transcription factor: TERF1 (telomeric repeat binding factor 1)
Species: Homo sapiens
Database: ChEA3 tissue library, muscle
Content: genes co-expressed with the factor in samples of this tissue

Co-expressed genes (300):
CYB5A, AKAP5, PRR3, ABCA4, RPS6KA6, TMEM68, ZNF326, ALDH7A1, GPR63, LIN28A, E2F5, SBSPON, RPL23AP82, SLC7A3, DDX18, NUAK2, HS3ST1, BET1, ZNG1E, KIF5C, EFCAB11, LYRM4, GRM7, BBIP1, LMX1B,
GNL2, ZFP82, URAD, ZNG1C, SPECC1, ZNG1F, CFAP68, C18orf63, ZNG1A, RPL39L, MAP3K13, CCDC171, LLPH, ALG11, DZANK1, FAM161A, NUDT10, DNMT3B, A1BG, PARP11, KRABD5, CHST9, CLDND1, MTA3, ATP12A,
SNRPD1, ASGR1, PABPC1L2B, HOXB9, WDR41, CCDC90B, GALNT8, ZNF738, DPY19L3, ZNF677, NTRK3, CCDC178, GABRB3, ASIC2, ZNF114, PCDH11X, LSM8, SLC25A53, EIF4E, SPMIP8, MMS22L, CHRNA7, ZBBX, PKIB, SALL3,
CEP135, ELOC, NDST3, LRRIQ1, MOSPD2, ZNF585A, FLVCR1, SLC13A5, CFDP1, GOSR1, TLX1, GTF2H2, RPGRIP1L, C1QTNF6, ZNHIT3, HACD3, CRYZL1, NME7, SPAG16, PPIP5K2, SCGB3A2, MACC1, RP11-722G7.1, PTPN2, FAM151B,
SRGAP2C, SLITRK5, CFL1P1, MARVELD2, SYCP2L, CEP78, SREK1IP1, TSPAN6, FBXO22, KCNMB3, DEUP1, SPACA9, KIN, CLXN, PIR, ZNF660, PRAC2, DNTTIP2, RIMS2, MPLKIP, POC1B, AK9, SPEF2, PAX2, CCL28,
XKR7, ALG13, TNFSF15, GPR20, SEPTIN6, ZBTB8A, PGBD2, POFUT3, LIN28B, NVL, FRA10AC1, QTRT2, TVP23C, CSTPP1, DNAJC10, LUZP2, DDX52, CCDC148, IQCB1, MCOLN3, CNOT2, CEP57, ODF2L, ZNF695, EFHC1,
CNTNAP5, PIWIL3, MTAP, PSIP1, KHDC1, RBM7, PPIL3, TYRO3, NOL4, TRNT1, TMEM170A, ZNF396, SYT17, MTRFR, SUB1, RAD51D, TEX9, SKA1, USP6NL, TYW5, GABRG3, MITD1, BCAS4, TBC1D32, HAUS1,
SVOPL, TEX15, SLC22A2, LTO1, KIF3A, CCNC, TESMIN, B3GAT1, CCDC122, SRD5A1, MDH1B, TRMT11, CYP27C1, IL1RAP, CEP43, CEP126, CYP46A1, LEPROTL1, ZNF571, XRCC2, KCNJ15, DNAH6, RNF216P1, ANGPT4, CEP41,
USP8, COL6A5, INAVA, ELAPOR1, TRPC5, XKR4, SH2D4B, EXD1, FBXO24, DNAH14, GABRA1, SALL4, ADGRV1, ZNF480, RP11-705C15.2, HOXB8, CRIPTO3, SLC27A5, SRGAP2B, ADAM18, UGGT2, CCDC169, PTPRZ1, CDH7, ARHGAP42P5,
CTD-2542C24.2, CEP89, CRYBB2P1, ZDHHC15, INTU, LRRC57, TCTN1, METTL6, GABRA2, RRN3P1, PPHLN1, SLC36A4, HACE1, ART4, ZNF200, SLC24A5, TUBB2B, RFC1, PCDHA4, KCNQ2, ADARB2, CHEK2, HSP90B1, SULT4A1, ATP5MGL,
PAAF1, SFT2D2, CFAP418, SLC5A12, PLPP5, CASP6, GLB1L3, TAFA2, ZBED11, PPM1D, TMEM17, CORO2A, SFXN2, RAD51AP2, SLC22A11, C18orf54, ISG20L2, TRAPPC3L, STXBP5L, PPIL4, SCD5, CLN5, CA5B, KCNH8, PSTK,
CSMD3, ACSM2A, MAB21L3, SSX6P, TMEM45A, ZNF224, WHAMMP3, PACRGL, ZC3H14, P2RX4, UTS2B, LCLAT1, POU6F2, SLC25A17, MBIP, RP11-64D22.1, ORC6, IFT20, SPC25, CYP2C9, TEX13B, IRAK1BP1, OPRM1, AC092568.1, CDX2
